Organism: Homo sapiens
Source: Enrichr library Rare Diseases GeneRIF Gene Lists
Set type: genes associated with a disease
Resource: https://www.ncbi.nlm.nih.gov/gene/about-generif

Genes (14):
NAMPT ADIPOQ TNFRSF1A RETN LEP RELA TNF NLRP12 NFKB1 CARD8 MVK ICAM1 MEFV NLRP3

Gene set: Periodic fever familial autosomal dominant
